GO term: solute:sodium symporter activity
Species: Homo sapiens
Database: Gene Ontology annotations
Description: Enables the transfer of a solute or solutes from one side of a membrane to the other according to the reaction: solute(out) + Na+(out) = solute(in) + Na+(in).
Identifier: GO:0015370
Parent terms: is a sodium ion transmembrane transporter activity; is a solute:monoatomic cation symporter activity
Child terms with annotated genes: amino acid:sodium symporter activity (24); choline:sodium symporter activity (1); neurotransmitter:sodium symporter activity (1); organic acid:sodium symporter activity (38); myo-inositol:sodium symporter activity (2); D-glucose:sodium symporter activity (7); nucleoside:sodium symporter activity (4); sodium:phosphate symporter activity (12); sodium:bicarbonate symporter activity (6); sodium-dependent multivitamin transmembrane transporter activity (1); potassium:sodium symporter activity (3); galactose:sodium symporter activity (1); monoatomic anion:sodium symporter activity (17); sodium:sulfate symporter activity (2); purine-specific nucleoside:sodium symporter activity (1); lysophospholipid:sodium symporter activity (2); mannose:sodium symporter activity (1); fructose:sodium symporter activity (1)
Aspect: molecular function
Evidence codes: IDA direct assay; IEA electronic annotation; TAS traceable author statement

Genes annotated directly (2):
- SLC5A10 (solute carrier family 5 member 10): enables, TAS
- SLC6A20 (solute carrier family 6 member 20): enables, IDA (has input glycine zwitterion) PMID:33428810; IEA

Genes annotated directly: enables, IEA (21):
- SLC6A9 (solute carrier family 6 member 9)
- SLC5A9 (solute carrier family 5 member 9)
- SLC13A1 (solute carrier family 13 member 1)
- SLC4A5 (solute carrier family 4 member 5)
- SLC6A15 (solute carrier family 6 member 15)
- SLC6A19 (solute carrier family 6 member 19)
- SLC13A4 (solute carrier family 13 member 4)
- SLC13A3 (solute carrier family 13 member 3)
- SLC6A13 (solute carrier family 6 member 13)
- SLC6A14 (solute carrier family 6 member 14)
- SLC6A3 (solute carrier family 6 member 3)
- SLC13A2 (solute carrier family 13 member 2)
- SLC6A17 (solute carrier family 6 member 17)
- SLC13A5 (solute carrier family 13 member 5)
- SLC6A12 (solute carrier family 6 member 12)
- SLC6A7 (solute carrier family 6 member 7)
- SLC6A5 (solute carrier family 6 member 5)
- SLC6A11 (solute carrier family 6 member 11)
- SLC6A18 (solute carrier family 6 member 18)
- SLC6A16 (solute carrier family 6 member 16)
- SLC6A1 (solute carrier family 6 member 1)

Further genes annotated to more specific terms (62):
A0AAG2SWV4, A0ABB0MV19, MFSD2A, SLC10A1, SLC10A2, SLC10A3, SLC10A5, SLC10A6, SLC12A1, SLC12A2, SLC12A3, SLC17A1, SLC17A2, SLC17A3, SLC17A4, SLC17A6, SLC17A7, SLC17A8, SLC18A1, SLC18A2, SLC1A1, SLC1A2, SLC1A3, SLC1A6, SLC1A7,
SLC20A1, SLC20A2, SLC22A1, SLC23A1, SLC23A2, SLC28A1, SLC28A2, SLC28A3, SLC29A1, SLC34A1, SLC34A2, SLC34A3, SLC38A1, SLC38A2, SLC38A3, SLC38A4, SLC38A7, SLC4A10, SLC4A4, SLC4A7, SLC4A8, SLC4A9, SLC5A1, SLC5A11, SLC5A12,
SLC5A2, SLC5A3, SLC5A5, SLC5A6, SLC5A7, SLC5A8, SLC60A2, SLC6A2, SLC6A4, SLC6A6, SLC6A8, SPNS1
